GO term: protein-glutamine glutaminase activity
Species: Xenopus laevis
Database: Gene Ontology annotations
Description: Catalysis of the reaction: L-glutaminyl-[protein] + H2O = L-glutamyl-[protein] + NH4+.
Identifier: GO:0050568
Parent terms: is a hydrolase activity, acting on carbon-nitrogen (but not peptide) bonds, in linear amides; is a catalytic activity, acting on a protein
Aspect: molecular function
Evidence codes: IEA electronic annotation

Genes annotated directly (2):
- tgm2.L (transglutaminase 2 L homeolog): enables, IEA
- tgm2.S (transglutaminase 2 S homeolog): enables, IEA
